Prefrontal_cortex (part 1 of 2)
Homo sapiens, Enrichr library Jensen TISSUES

Set type: genes or proteins expressed in a tissue or cell type
Resource: http://tissues.jensenlab.org/

Genes (5632):
FASTKD1, STMN4, COX7A2L, NHERF1, CFAP36, AFF1, USP15, POLR2H, SORL1, PLPBP, GSTA4, NUP210L, CLTRN, NREP, PPP2R5A, CD81, VEGFB, CELF3, E9PAM4, COL1A2, NKX2-2, SYNJ2, PLCL1, HOXC11, DAB1,
RBM17, YWHAZ, TECR, WDR17, MRPL35, ZC3H6, GAK, CHGB, CYP2A7, TOR1AIP2, CCNDBP1, LHPP, TMT1A, MAX, PBRM1, POLR2A, SHANK2, ASTE1, DDX41, PHLPP1, MFAP1, COX6C, GARS1, SPATA16, GADD45GIP1,
NDUFA2, TLN2, LDB2, PAQR3, SLC15A3, CCDC62, SELENOS, PRMT5, RNF38, CACNA1A, APLP2, TSEN15, RBM48, BMP6, TYRO3, BEX1, TRIM63, LIMCH1, PSMC6, SLC6A17, MUS81, PEPD, ZNRF4, PAMR1, ENSA,
VWF, DOCK9, MTDH, COTL1, ACAT2, CHD8, SERBP1, BRMS1L, CAPS2, PIN4, IGBP1, PIK3CA, LRRN3, UBR7, RBBP6, GRB2, RPS6KA5, CHST9, SRSF2, DNM1L, RPS13, SCYL1, EXD2, AHCTF1, PLEKHG6,
H2AZ1, ATXN10, RPS3A, DMKN, CSTF3, THY1, ZNF207, SLC9A7, PREX1, KCNA6, RSAD1, KLHDC2, GGACT, SLAMF7, SF3B5, ZCCHC24, YBX1, SERP1, SERPINE2, RDH11, GRIA2, TPD52L1, ZBED1, MAPK8IP1, IFI27,
NCKIPSD, IFFO1, C1orf115, TTI1, NRGN, CASP8, NEDD8, EIF2B5, STEEP1, RASGRP1, CDH11, EVI2A, WARS1, CCDC85A, SLC7A11, BIRC2, CHMP4A, DCAF8, CHN1, ID2, ZFAND2B, COG5, SNF8, SYBU, ADGRB2,
DPP6, ABCA8, B3GAT3, GRPEL2, THAP4, FNDC3A, ANAPC1, ACP1, SLC2A3, PDHB, SRRT, OXCT1, H3BLX2, PSMD12, RBFOX2, HNRNPH2, COX7C, TSN, PDP1, ARCN1, TOPORS, RBM41, CRELD2, CDS1, DCTN1,
TBC1D5, RYBP, SOX10, ADCK2, DOCK7, RGR, PJA2, EDRF1, ZNF410, RNF44, DLD, CHKA, PRPF3, ATP5MC2, HSPA1B, PSENEN, CLIP1, PIGK, CCDC110, EML6, DNAAF5, GNB1, CDK5RAP3, VPS37C, TOP2B,
CPAP, ORC4, COLGALT1, AVPI1, PRCC, ZIM3, CNR1, RABL3, WNT3A, FOXO3, SEC61B, GPATCH4, UXT, MICU1, DGLUCY, MICU2, GTF2H5, RPS6KC1, SYNE2, EFHD1, SEC11A, RPL24, RNPS1, ZBTB16, FNTA,
ATOH8, EIF4G2, SEPTIN2, STRAP, CCT2, ECE1, DGCR6, RICTOR, SLC44A1, PPP1R11, TTYH2, CDK19, AAK1, RRS1, KLHL23, CETN3, TWF2, ARFRP1, KLHDC10, BEX3, TM2D3, ARL5A, NR1D2, GAP43, PPP2R2B,
DGCR2, CTNND2, PARP10, SLC25A1, LY6E, SHOC2, GABARAPL2, UCMA, DZIP1, ARL6IP1, BHLHE41, ADCY2, RNF5, PPP3CA, RANBP1, CDH13, CFAP97D1, MAN2B2, CDKN1C, CPN2, PCDH17, TYROBP, OSTM1, SF3B6, MAL,
PMP2, PPP6C, IVNS1ABP, PRICKLE4, PLPPR1, WWC2, SSB, LRP11, IBTK, MAP2K1, TIMM22, ME2, CNTNAP2, CMTR1, CFAP298, HNRNPUL1, ARVCF, ZFP36L2, LPAR1, MACROH2A2, BLOC1S6, PLEK2, DDX46, ZHX2, TBL2,
RPS4X, NPPA, PCGF3, CACNG3, LAMTOR5, DHX36, PKIG, ZDHHC17, BTG1, DDX3X, GIPC1, SRPK2, TSC22D4, EIF4E2, ATP5PD, ACADVL, BTNL3, IDH2, PDE4B, ARF1, DTNBP1, PGD, SUMF2, PDZD4, HCFC1,
SLC1A5, PSMG2, RAPGEFL1, TBCB, BIRC6, NUBPL, SELENOF, PNMA2, PFKL, GPI, ATP5MF, EVA1A, SLC11A2, DDX5, GNG4, UPF3A, PPP1R8, FGF9, GRM4, IPO5, ZNF672, BNC2, TBC1D8, MAP3K11, RPS16,
DDX49, NBEAL1, ATG12, IL17D, CARS1, GNAQ, TIMM23B, SLIRP, FUBP1, PDCD6IP, ZNF594, ANAPC5, COMMD3, ZNF24, SAMD9, GAB2, SEC62, FPGS, PHF21A, AGXT2, MRPL57, PBX1, BUD23, SUGT1, VPS26B,
PRNP, SNUPN, PLEKHO2, DAP3, TMEM203, COL24A1, ATP5PB, NRK, NOL9, LRP10, MAPKAPK2, TBC1D2, MRPL12, PPP2R5C, FAM222A, NUP93, CD6, COL5A2, POM121, CYCS, ARL6IP5, UQCRB, RCN1, IER3IP1, RPL21,
SIK3, CROT, ZNF813, FAM222B, PDZD2, ST3GAL5, GMNN, CPTP, ACACB, CYB561D1, EDF1, TRIM28, KDELR2, TCP1, RPRD2, ADIPOR2, STIP1, MAPKAPK3, RAB9A, ADAT3, CYSTM1, CIMIP2C, MAT2B, VAMP2, IQGAP3,
FUS, PEX14, VPS72, RSPH4A, TCEAL9, RAB11B, TMC6, LZTR1, OCIAD1, TLE1, PRMT2, PPIL3, CSMD3, RPL6, CCDC120, DEGS1, SCGB1C1, F8, EIF5A, TMEFF2, ID1, LSP1, ECD, RAD21, PHACTR1,
ESYT2, SNRK, OGDH, REV1, CSE1L, LRRC37A3, MFSD2B, GUCY1A1, SBF2, GNG3, FXYD3, COPS5, DECR2, USP4, CNPPD1, NUDT3, CARMIL3, DNAJC4, RASA1, TEPSIN, SLC25A5, SNRPC, NAB2, PTPRM, TK2,
BCL2L2, RNF135, IP6K1, MAST2, YWHAE, ENDOD1, RAB11A, MCC, OGT, CYP2A13, SPTBN4, CAMKV, STAU1, UQCR10, EBNA1BP2, ELP3, SH3BGRL2, CITED2, REM1, ZNF91, RAD23B, MTMR14, CD99, PGAM1, CHD4,
TRIM7, RDX, HDGFL1, SSU72, C2CD5, ELOB, VPS4B, LGI1, LPIN1, PRKAR1B, RPS15A, FSD1L, MMUT, SEC14L5, FBXL5, CNN3, NUCKS1, RERG, ECSIT, BEGAIN, NRXN2, CSDE1, SH3RF2, RHOT1, IMP4,
SLC16A9, PRMT9, IK, PAPSS1, NCKAP1L, PRPS2, GSTM3, GPC1, RNF41, COX14, GPR27, AKT3, SEC14L2, ZNF816, TF, SYVN1, PPM1K, NLRP1, HAT1, DERL2, ANKRD11, KLF16, ZMYM4, ZNF32, DVL3,
BAZ2A, ILRUN, TMX3, SNRPD2, MCM6, NDUFV1, NPHP3, MBD1, KIF3A, OLFM1, SLC26A7, RAB3IL1, INTS10, ATP6V1B2, SETBP1, SLC39A10, LAMP2, OGFOD2, ADAMTS19, LRFN4, U2AF1, TPD52, PNN, PELP1, GDPD5,
FAM219A, GFER, ZNF428, STOM, VPS13D, GET4, PARP8, PGM2L1, MON1A, TNFSF12, ZC3H15, HIPK2, SLC47A2, SACM1L, POLL, ACACA, GPX4, GTF2I, TPPP, METAP1, PSMB1, NFATC2IP, SF3B2, TSPYL4, ALDH6A1,
PHLDB2, GRN, LGALS1, SLIT2, OTUD4, AMMECR1, EOLA1, SCG3, THOC2, PKD1, PSMC2, GABRR2, MTX1, OR5T3, BCAP31, FARP1, DAG1, CGAS, ULK4, USP20, KYAT3, MISP, CLU, ST8SIA6, TNS3,
SNW1, COPS3, KRT10, GABRA5, BECN1, RMDN3, SS18L2, AHCY, PTBP2, VIRMA, PPP1R9A, SRP14, ANAPC2, CSPP1, CXADR, SEPTIN7, ASRGL1, CYFIP2, PPP1R3C, ARPC3, YTHDC1, AGTPBP1, USP25, MRPL23, POLR2B,
SPATA2L, CSTB, ITM2C, GPN1, CDC50A, GLUD2, MVP, CBR1, RAPGEF3, RETREG3, PSMD8, UBXN11, SLC38A2, SAMD11, GH2, RABAC1, RAB40B, ASS1, GDPD2, CEP68, YPEL5, ERCC5, MRPS30, UQCRQ, MAP1S,
PFN1, MRPL24, EWSR1, LIN54, CD47, GNAI2, MED7, MBD4, ZBTB48, DPF1, PISD, TAF6, TSC1, CLTB, MEA1, SPATA18, ARHGAP18, LMBR1L, PLEKHB2, BTN3A3, PRKAR1A, SLC25A3, PDK2, BCAS2, FXYD1,
DNAJA3, PTPN12, CFB, COMMD8, VWA1, ABCD3, TAF1D, ACLY, RRM1, FLOT2, GALC, IKZF1, SMARCD1, DDX21, CD200, LMAN2, MYL10, AHI1, CUBN, HSD17B12, NUBP2, TEX2, SRPRA, TNPO3, ZNF75D,
PDXK, RAB7A, DPYSL3, KAT8, CTNNBIP1, HNRNPDL, RNF7, SPOCK1, TSSK3, LYRM1, COQ5, KCNMB4, GUCA2A, PSMD4, ARMCX1, CAMTA1, POTEF, JAM2, H2AC21, SYNCRIP, RAB3GAP1, ALCAM, TSPAN7, RIMS1, ROCK1,
OTUD6B, ZNF280D, ZNF526, LYPLA1, NME1-NME2, C1orf52, SPINK4, ARHGEF18, KLK1, MAPRE3, VAMP1, ARK2C, ZKSCAN1, TMUB1, COX8A, AP1B1, CHCHD7, ALDH18A1, ARHGAP4, DMRTB1, WIPF2, LPCAT4, MARCKS, ZNF562, NOP2,
MAN1C1, SPPL2A, SMAD2, ERAL1, RYK, TXNIP, HAGH, DAPK3, DHRS1, SMN1, ERC2, CFAP20, CRYL1, RFTN2, CDKN1A, GPR153, SERP2, CFAP43, RIMS2, ESAM, NPRL2, UTP14C, ADO, GSK3B, SASH1,
TSC22D2, NRCAM, APOOL, DCTPP1, SAE1, PALLD, ARFGEF1, GNAO1, PCDH10, SND1, AK4, COX19, LRRC59, DNAJB6, C1orf216, AMN, ACAT1, NAXD, G6PD, NCK2, ATF2, URM1, MAP7, ZNF365, SUGCT,
TMEM115, FBRS, SDHD, C11orf58, BAHD1, B3GAT1, LHFPL2, CSTF2, FURIN, SKP1, ERCC1, SH3YL1, FAU, PDCL3, RNF130, BTF3L4, STX12, ZCRB1, ATP1B3, TIA1, GTF2F1, RAB21, IRAK1BP1, FKBP8, TTYH1,
MFN2, RPS26, ZNF462, TMCC1, PACS1, THAP11, MARVELD3, RUFY3, TBL1XR1, GRAMD2B, ERP29, EIF2B2, MRPL3, RBM42, GSTK1, SETD2, RPL10, PDHX, PPP2R2C, CRK, RCSD1, TBC1D4, SCN10A, NDUFB9, ITGB1BP1,
PCSK9, POLR1D, MEIS2, ELAC2, SS18L1, GMFB, PNMA8A, SIPA1L2, HSPD1, LIPE, NASP, ZBTB4, CUL5, NBN, C11ORF48, TAOK3, CTSB, ZNF419, PPFIA1, BTBD6, UBAP2L, RBPJ, RPS10, ARFGEF2, TIPE3,
LRRCC1, FRMD5, TRUB1, UBR4, TNIK, ARHGAP5, ADRA2C, CNST, UBE2E1, PRUNE1, VEZF1, EXOSC3, TMEM70, RAB5B, ANKRA2, UFC1, UBA1, PTP4A2, SERINC5, HNRNPH1, SPRY1, SEMA4B, SLC35B1, FBXW9, MBD3,
PMVK, NOAZFP, NSRP1, TGFBR2, COL11A2, PGM2, MOGAT3, VSIR, SUMO1, TCF25, MPP2, SLC25A33, PLIN3, SLC26A10P, CDAN1, NOVA1, RBM14, PPP1CB, THRA, NDUFB1, FN1, TMEM127, SLC35A4, NCOA1, TAGLN,
LMO4, DPY19L4, COQ10B, PAM, SLC10A1, ATP1B2, FOXJ3, AIP, RBIS, NPR1, PRPF19, H4C9, SMC1A, SPAG16, NACAD, SSBP2, PPP1R7, XPOT, INO80D, SYNJ2BP, TBC1D12, DMXL1, CPE, PUM2, TMEM47,
CFAP410, TRIP6, TNS1, SCOC, RMND5A, HSD17B11, NFE2L1, KAZN, EIF2AK2, RPLP1, TMEM184C, LUC7L3, ADCY1, CHST2, CHP1, CCT4, SRRM1, SEMA6A, FAM111B, ARPP21, BAP1, MCFD2, PIP5K1A, CHD1L, NOMO1,
CD74, TULP4, MPP3, MBOAT2, TPGS2, PSMD10, SEC63, PCBP2, GSTT1, RPS18, XPC, TIMM8B, MEGF9, TP53I11, MCUR1, PLAUR, NRSN2, RSRP1, CST3, ANKRD13C, ENTR1, SERF1A, TOMM34, FAM131A, PLD3,
GPBP1L1, L1CAM, ZC3H7A, GRB7, IGFBP7, CBX3, SYNE1, GSTO1, LSM3, PRPF40A, PJVK, KDM3A, PRDM15, LPIN2, SEC23A, ADAM28, PDS5A, ZNF423, ARF5, NANS, CHORDC1, NCOA4, SPTBN1, DNAJC24, ITGB1,
ZNF532, KARS1, TM9SF2, ENTREP2, MMP24, RPL9, SPON2, INPP1, GPC5, ARHGEF6, NAA10, SPTBN2, TMEM214, BUD31, ADAM12, ARID1A, MARK4, TMEM109, COL4A1, DENND10, NLK, BACE1, REEP3, ARRB2, RPS24,
GALNTL5, PRRX2, C1orf87, TOB2, UBR5, MAPK1, RNF216, ECHDC1, COPB2, RBM10, CLEC4F, LENG8, DDIT3, SLC1A4, KCNK1, ZNF331, RPS8, DNAH3, MRPS10, CYRIB, FYB1, PIP5K1C, STOX1, ATP8A1, API5,
NDUFS5, DAD1, WDR83, PPT1, FAM13A, MTMR4, ITPKB, CDHR3, KANK1, SLC25A51, WNK1, CD9, ELOC, EML2, ZBTB9, UBE2V2, ALAD, ACO1, ATP2A2, ABR, LRRC49, THBS2, ICAM1, ASMTL, ACOT7,
NAGK, RPL26L1, HDGFL3, TOR1AIP1, RSF1, GABBR2, PMPCB, PMPCA, GADD45A, ERF, COPS6, MYO18A, NDUFV2, ARHGAP10, CLTCL1, SLC24A4, OAZ2, ADAMTS3, RSPH1, MRC2, BAG5, AMOTL2, SPRY2, CELSR3, HERPUD1,
BLOC1S1, CNDP2, ACSL3, CBX2, RTN2, FBXO21, SUCLG1, CSF1, ENO2, LONP2, SMARCE1, PIKFYVE, RHOBTB3, NDUFA8, CCT5, CLCN7, LGALS8, ERGIC3, RAB10, BAG6, EFS, AP3M2, COL9A2, LMO2, DNTTIP1,
PFDN5, NDUFB11, DNAJC12, CREG1, CENPL, ATRAID, ESCO2, SGSM3, ADAMTSL4, TTN, RPL23, NYAP2, CHST1, RSPH6A, CKAP5, KIAA1586, S100A11, GDF11, VAMP3, IRF3, FAHD2B, NAP1L2, C5orf22, DNM3, AGPAT3,
RSRC2, C14orf132, DRG2, OFD1, SZRD1, FBXL14, IQSEC3, DZIP3, HTATIP2, KDM4B, BSDC1, PQBP1, RAB22A, MMD, CENPB, STAT1, TRIM13, SMAD1, KLC1, BCL11A, TNK2, PAPOLA, CD72, CAST, KCTD7,
GON7, LGALS9, DSPP, FAAP20, ARID4B, UNC13C, ENAH, ERBB4, CIC, FAM193B, NRN1, LEPROT, CZIB, ATRN, LIMS1, CDH10, PPM1A, OAZ1, PRR4, C1QB, SPATA20, ARID5B, FARSB, GUCY1B1, NEK7,
CATSPERZ, TTF1, PPP6R1, FAR2, SLCO4C1, RBM38, DLG1, NDUFB3, KRT8P11, SLC31A2, ZBED10P, ENGASE, SKIC3, ZNF7, LCMT1, HPF1, CSPG5, ZNHIT3, RPF2, XRCC5, PIGT, MCTP1, DSTYK, MAPKBP1, MTURN,
WIPI2, UBE2L3, XPO5, CCER1, KCTD2, STARD3NL, EVPL, UGGT2, TAGLN3, ADPGK, LSM5, KCNN2, FAM8A1, MSH6, MTCH1, PTRHD1, ATP1A1-AS1, ELP1, TJP2, LUC7L2, B3GALT2, UCHL3, SNX10, RNASEH1, NDRG2,
RAC1, CCPG1, YEATS2, PDE2A, DCTN6, SLTM, DPYSL2, ACADS, SERHL2, COMMD4, CSNK2A1, TEX261, TMEM53, CLCN3, TIMM9, TUBB4A, CLOCK, METTL15, DCLK1, PSMD9, UQCRH, UNG, LSM7, CEP350, ANKRD24,
TAPBP, UNC13A, ERGIC1, LTAP1, AZI2, UBE2O, SULT4A1, HMGCS1, FLYWCH2, PRADC1, UHMK1, STX18, AAMP, ALS2CL, RCN2, QDPR, POMP, BAIAP2, MYC, CCNC, NQO2, WBP11, CAGE1, EXTL2, NFKBIA,
UXS1, KIRREL2, CASK, TOB1, YBX3, KMT2A, AKR1E2, PBXIP1, MBOAT7, UBE2I, SETD1B, G3BP1, STXBP3, TOMM7, FMNL2, NOTCH3, CCP110, SLC38A1, DEPP1, MITF, AP3B1, DST, IGF1R, ATF4, AKAP13,
SPEN, TNKS2, SCN2A, EPS15, OPCML, DDB2, PSD3, ACAP2, SLC25A11, NAA16, NUAK1, CYFIP1, DOK1, PICALM, NECAB3, CHN2, CHST10, UBTD1, ZHX3, RGS7, STOML1, CASZ1, TLE2, CYP4F2, EEF1D,
TLN1, APCDD1, CCT7, HINT1, EIF3CL, RETREG1, RNF208, SMTNL2, PPIL4, CPSF7, SYCN, TPP1, GGPS1, LRPAP1, ZBTB11, ERP44, ARV1, TNPO2, NXPH3, FBXL2, UBB, CREB3L2, SDHAF1, SAA1, IDH3B,
R3HDM1, PHLDA3, APOL1, SNRPA, SLC30A9, GRM5, PRAF2, COX4I1, YWHAB, ELMOD2, ARHGEF10L, ZNF30, RHOB, ARHGAP22, ENO1, RPS20, SPCS1, DCTN5, TMEM59L, NEDD1, COPS2, FBXO9, FXYD6, DPF2, IARS2,
TYK2, GCN1, PRDX5, PAK6, UFSP2, SGK1, MRFAP1, ZNF680, ZNF83, RAB4BP, CRISPLD2, WDFY1, CAMSAP2, SNRPF, SYP, SELENOT, HEXB, CENPH, IRF2BPL, GRIN1, TMEM54, SORBS3, EFNA1, SCAP, BHLHE40,
BMI1, RPS6KA2, ZNF385B, IQCJ, KIF21A, NAALADL2, GNG5, EP300, WSB1, POLR2K, PRRC2C, LGALS3BP, TMEM151B, ALK, AHSA2P, EIF3A, NXN, EEF1A2, PA2G4, SRGN, PLEKHM2, CCNG1, SH3BGRL, ALDH9A1, RPL36AL,
GORASP2, DNAJB14, CLSTN3, NCOR1, MEX3C, PLSCR3, PACS2, SNX4, PITPNM1, TMED2, ACTN1, CDC42, SLC71A2, QRICH1, ARNT2, UBA3, SERTAD1, OPTN, BBC3, ANKRD30B, CBR4, WBP1L, PCF11, MUTYH, MCM7,
LARP1B, HSPA12B, NOL4L, PDE4DIP, SRSF9, ITGB4, WTAP, DDX17, MAP10, NCSTN, BCLAF1, PPP2R5B, H2BC26, NUDCD1, WDR7, U2AF2, JAG2, CYC1, SPAST, LRRC4C, KLHL3, ZNF384, LAPTM4B, CALCOCO2, SECISBP2,
CD151, UBXN1, MORF4L1, GRIK2, UBXN6, SERPINB12, MGRN1, SLC50A1, MYLK, SNX6, CHL1, ARHGAP21, AADAT, ATP13A1, KATNIP, ALKBH1, RPL27, RCC1L, CALU, TCEAL2, EIF5B, HAPLN2, DCAF6, ATP6V0D1, YWHAQ,
KIAA1143, NHP2, MND1, ZNF687, ELMO1, RPS15, TMEM176A, CDK16, ATP5F1D, NDUFC2, EXOC3L2, AIG1, LRP4, DOCK5, BAZ1B, ATP5PO, CDC40, MTHFD1, MAP2K2, GLRX5, AKAP1, CLTA, PLCB1, GABRD, NLRX1,
KCMF1, GTF2E2, LRP8, NINL, PDHA1, TOMM70, LENG1, PSMA4, TTLL7, SALL2, POLD1, UBE3C, ABHD11, CRAT, AGO2, CALY, MYG1, CNTRL, PRPF8, PNRC2, RASSF2, GAS2L1, PLD5, KLHL5, SHTN1,
MPP1, FIP1L1, AACS, MPPED1, TRAF3, PUS7, CUL9, SNRPD1, PRKCA, GABRA1, EXOSC10, NDUFAF3, UBXN4, NIPSNAP1, RABEPK, DUSP7, PRCP, IARS1, FSCN1, PPRC1, SIGLEC5, SHISA3, CTNNA1, NTRK3, TKT,
YLPM1, MRPL40, NPM1, ERI1, SUPV3L1, CLDN15, JUP, SUZ12, H2AX, TASOR, ARHGEF1, NOL7, HIF1A, TXN, ALDH2, VPS36, CLASRP, UNC80, TMEM43, MICAL2, ZFAND3, TMEM94, NMRK1, EPHB3, GLUL,
CARHSP1, ZNF629, KIAA1958, CACNB2, CYLD, C12orf57, GALT, CAPZA2, DNAJA2, AFTPH, MAT2A, APBB1, ARTN, DSCR4, TAMALIN, SEC24C, CREBBP, PGLS, NDUFB10, KCNF1, NUP50, PACSIN1, RTF1, KCNT2, NDUFA5,
HMGN1, CDS2, RNF6, SRFBP1, MED29, ATP6AP2, STX8, ENPP4, FASTK, ATP13A3, PACSIN2, FAM53C, VPS28, ATMIN, PSMA2, MAPT, TUBGCP4, SCAMP2, STARD7, ZNF579, RNF103, ZBTB44, CEP15, PGRMC1, C1QBP,
GAS7, TRIO, SNPH, SURF1, R3HDM2, HLA-DPB1, RPN2, DGAT2L6, ATP6V0E2, SCAF11, PEBP1, CAPN2, ABCA2, PIPOX, NDST1, MIEN1, ARFGAP3, HIGD1A, TMEM160, LSM12, NELFE, RPS11, HSP90B1, GOLM2, BCL6,
ALDH7A1, CENPS-CORT, MGST1, ATP9A, RBP1, TYW5, SCAMP3, SRP54, TPT1, SUB1, RBBP4, RALGDS, BTG2, MYO1F, STAM, TET3, ARL3, CPNE3, WDR41, SNX19, PRDX1, PAQR6, IFIT1, MOCS2, CLK3,
EIF3M, CYGB, CPT1A, WDR83OS, ASAH1, C1orf122, BRMS1, TDP2, SLC28A1, SNAP91, NR3C1, DPY19L1, RGS18, MTREX, FGD1, B4GALT5, PPA1, NDUFB4, LGALS3, MEAF6, ARL4C, ZNF512B, KBTBD2, PRR13, ARFGEF3,
GTPBP8, TMEM258, ZNF581, ZNF768, KALRN, KLK9, CISD1, NDN, FAIM2, NT5C, EIF1B, FAM156A, LIPJ, MPHOSPH8, HMCES, GPRASP1, KCTD6, OSBPL2, BRD7, BRD4, CBX7, HTRA1, PPP1R15A, DPP9, PCLO,
CYB5R1, SPOP, RGS11, AAMDC, QNG1, IL32, USP47, C1QA, CALM3, FGFR2, MXI1, RAPGEF2, ZFP57, SYNDIG1, MID1IP1, SUPT7L, GTF2A2, ANKRD49, DNAJC6, SCAF1, C5orf24, ACSBG1, EMC7, TNS2, SNRNP70,
RAP1GDS1, GALNT17, LIPM, KEAP1, ATP13A2, SOS2, CACNA2D2, SRRD, MBL2, PIK3CB, UNC45A, SYNPO, NOSIP, AQP1, PITRM1, INSIG2, BCAS1, FAM3C, MPHOSPH6, MRPS11, DYNC1LI2, TMTC1, NCAPG2, PHGDH, EIF4A3,
ACYP2, TFPT, SAR1A, ZUP1, PTCH1, PIK3C2B, WIF1, MAP6D1, RBBP7, GCSH, HLTF, DHX30, TTBK1, PDCD5, EIF4G3, MARK3, NCLN, SETD5, DAZAP2, LSM1, FANK1, NEBL, TRIM36, SUPT16H, PTPRK,
RUBCN, NIPAL3, SCD, GPM6B, CFAP300, TRPV6, USP12, PTTG1IP, PRPSAP1, RSL24D1, CAB39, PDIA4, WASF3, CPT1B, HLF, CREB3L1, RAB31, SDCBP, CTR9, B2M, RPL27A, CDC14B, RAB1A, AARS1, PSMA6,
LIMS2, MOB3B, RAD54L, PARP1, C15orf61, TPM2, STX1A, SUN2, COX17, NCS1, POLB, TSPYL1, GLS, UFM1, PTDSS1, COPRS, PDE12, MTERF3, NEK9, IFI6, MON2, FHIT, PAX6, RASAL3, UBAP1,
ZFP36L1, UBE2Z, MMP25, DDOST, RNF144A, RGS2, MGP, PDCD4, TOP1, RNFT2, NNAT, FAM13B, FAT1, UFD1, DDHD1, RRAGC, ORAI3, BZW2, PPHLN1, MAPRE2, RNPEPL1, MINDY3, PPP1R13B, BMAL1, C8orf44,
ZNF652, RNF115, ENOPH1, LDHA, TSNAX, CTNNA2, CERCAM, NUMBL, PLEKHB1, ADGRB3, HAGHL, USP34, MTARC2, CANX, PPP6R3, OSBPL1A, GLRB, PLSCR4, MYO10, MRPL19, ARPP19, LRRC61, MAP1LC3B2, CCS, CNTN4,
DOCK4, REX1BD, SEPTIN8, TMX2, ATP6V0A1, NFYC, STAU2, CALCOCO1, HDAC3, GPR37, SNU13, NGRN, ZRANB1, SLC39A11, BTN3A1, PDAP1, PSIP1, ANXA1, ZNF300, ATP6V1C1, CELF4, ARMCX3, NDUFS3, SATB2, DYNC2LI1,
NR2C2, ARK2N, SAFB, KIT, ISCU, SDAD1, SV2B, PLEKHA5, AIDA, KIF13B, FAM131B, RALYL, GP1BB, NIFK, HNRNPK, PRP4K, KIAA1191, CHMP7, PRELID1, SLC14A1, NR2F1, SORBS2, ARSG, RCOR1, MICOS13,
TGOLN2, ANKRD31, KPNA2, TRIM37, JAK1, PDE8A, PRTFDC1, JADE1, PPP4C, MDH2, SLC26A9, TAP1, BANF1, CTDSP1, WDR82, MLF2, CASD1, P4HTM, FZD3, ADAM10, INF2, SET, ZNF605, MRPL50, PCDHGC4,
RAB1B, C1orf174, CHMP5, CRYAB, RAB28, SYT13, VSNL1, DAAM1, ZFC3H1, PRR14, TNIP2, PMP22, STUM, ENTREP3, CYP46A1, SSR1, FLNA, CBX6, HSPA12A, STAG2, MAPKAP1, RAB15, ERLEC1, SPMIP5, PLOD1,
EGR3, YY1AP1, BABAM1, ELOVL4, ACTL8, CCM2, GSTZ1, GNG5B, PSMD13, LAT2, NAA60, UCP2, GPBP1, MSL1, FEM1B, CWC22, LTBR, TSPAN5, SLF2, NSF, CAPN12, PRKRA, YIPF6, DEAF1, SART3,
PCCB, PSMA7, APC2, SEC13, BLTP2, SLCO6A1, GLMP, CDC42EP1, GKAP1, PHB1, ENC1, SON, ANKS1A, HEPH, NDUFAF5, FABP7, WDR47, FBXO3, CADM1, ZNF75A, AMPD2, RRP1, RALGPS1, B4GALT4, GPAT4,
HYOU1, LRRK2, PARP4, NUTF2, NAPRT, PAN3, HIP1R, PPP1R10, NTAN1, TMEM25, C5orf15, SV2A, ATP6V1G2, TRIM9, LAP3, SH2B2, TUBB6, TCF4, ARHGEF4, UBAP2, JMJD1C, 61E3, DDA1, PITPNA, REXO2,
FAT4, PSMC5, CNRIP1, AP1S3, MEPCE, MSN, LCLAT1, CCDC8, IPCEF1, GSN, PGM1, FBXW4, EZR, KCTD13, TTC19, SPANXD, TTC23, SMPD4, TMCO1, DOCK3, NOL3, MAGI3, NAMPT, STX7, CENPK,
DEXI, FLJ22184, FAM120A, CADPS2, PDE4A, LRP1, NAMPTP1, REC114, SCP2, HSPB8, RALGAPB, IMP3, SMIM29, MUM1, RHCE, RPA1, TPR, CACYBP, FUT3, RHEB, COXFA4, DOCK1, PP2D1, CARM1, PDGFRA,
SRP72, BBLN, TMEM97, UBE3A, CACNA1I, AIMP1, LRRC8D, CEP20, DUSP8, FOXO4, C3, TXNDC15, AUP1, ZNF230, PIK3R1, GSS, ATRX, CHMP1A, KMT2E, YIPF3, PRDX6, SLC9A6, RAP2A, ERMN, ZNF565,
APLNR, TAB2, MGST2, PHB2, ARPC5, MTSS2, CLNS1A, SLC4A1, SRPK3, FERD3L, ELAVL4, SNTA1, MKNK2, SLC7A1, HNRNPM, TAF2, LRRIQ1, SPP1, HSPA14, AUTS2, FUBP3, LAMTOR3, GNG12, HERC4, EGR4,
SLC12A5, ITPRID2, SHC3, MRPL2, BCL2L13, EPM2AIP1, FDPS, FAM153B, SLC22A9, TMED9, TCEAL4, YIPF2, GTSF1L, UHRF2, PSMC4, ANAPC13, SNAPIN, ROGDI, TMEM131, GPR107, DCDC2, TBK1, GPD1L, PPT2, ERH,
UTP6, NUCB1, PSTK, OVOL3, TRPC1, TMUB2, RBL2, PLP2, CAPNS1, PSMB5, MEF2C, MIS18BP1, RERE, FEM1C, C19orf53, MPST, UNC119, MRPS7, ARL8B, CFAP45, N4BP2L2, RGS5, CHMP3, BAG1, HEATR5A,
KLHDC3, SELENOW, PDE6D, TCTA, MIMS2, TTC1, ST18, HMGN4, LETMD1, GOLGA5, FSCB, DOCK11, FUT8, NRBP2, RWDD1, CRYGD, MAPK10, PLCD3, TPRKB, UBE2S, SLC16A7, DCUN1D4, SCYL2, NDUFS1, TLE5,
SAT1, DCP2, AMD1, PTPRD, PIP4K2B, DYSF, KMT5B, AK5, ID4, ADCY3, AKAP8, SEM1, CALM1, MAPK1IP1L, DARS1, CD53, ITGA9, ITIH2, LRCH4, IQCK, SLC38A11, KIFAP3, SLC20A1, PILRB, PPP1R1A,
GALNT11, PTGES3L-AARSD1, LTN1, STK32B, BNIP3L, STK26, PHF6, OSBP, LITAF, MRPS23, C2orf69, GNA11, GNPAT, GNL3, YTHDF2, CX3CL1, PLEKHM1, LRRC37A2, SPAG7, GABRG2, PLEKHH2, PTPRA, HMGN3, PWP1, FABP5,
DMTN, MOBP, DENND5A, PAIP1, TUSC2, ABCF1, MRPL33, PELI1, GYG1, MPV17, MYBL2, LIN7C, TCEAL7, UBE2B, ALG5, MT-ND6, SLC10A7, RAF1, FBH1, DDX19B, MAP3K5, F3, SPHAR, MTX2, DIXDC1,
CAND1, LRIG1, PYGO2, ISCA1, HSBP1, SLBP, MORC2, USP9X, PRKCQ, COPS9, PAF1, ALDOC, RELA, TCOF1, ATOX1, PPFIA4, SIDT2, ARGLU1, CDIPT, SFT2D1, ADCY9, CMAS, GNA14, PFKFB3, CTNNAL1,
RIBC1, DNAJB12, C1QTNF6, NIPA2, LRPPRC, IRF2BP1, CA2, SAPCD1, UBE2D2, UBQLN2, ZNF706, CDK5R2, SP3, LY6H, SH3GL1, ACTR10, A1CF, POFUT3, HEBP1, DUSP14, TAX1BP1, ARHGAP42, FAM216A, TMEM196, RGS22,
PTGR1, HADH, TSR3, LYSMD4, AGRN, PSMC1, SEC61G, INSM2, ADIRF, EAF1, EMC2, SHC1, PRICKLE2, KAT2B, CRYZL1, CDC42SE2, NAT9, LARP6, KHSRP, ZYX, TSPAN3, CNDP1, MEGF10, URGCP, CAMK2N2,
KIAA0513, ZEB2, PCBP4, TM4SF1, ADIPOR1, RRAGD, PMM1, ANAPC11, ZC3H13, MAG, ACTR3B, HEXIM1, ZDHHC6, KIF3B, EMILIN2, MLST8, ARMC1, PHF20, CDR2L, ENTPD6, MRAS, ASPHD1, ANKRD10, MUC19, CCDC18,
SH2B3, ACADM, MBNL2, RARRES2, IMPDH1, SPG11, PCNA, HSP90AA1, PFDN6, EIF3B, CTSD, ADH5, SH3BP4, MAOA, FBXO16, SIRT2, ETNPPL, SIRT3, IGF2, NCKAP1, NCBP2, TMEM63B, ABRACL, C1orf21, CTNS,
ANKRD20A1, DHRS4, HNRNPUL2, AKIRIN2, ETV3, MIPOL1, OAT, RPN1, HSPA13, APMAP, UBAC1, ZFYVE21, AKT1, SV2C, TNPO1, TIMP1, ECPAS, SLC35E2B, CES2, COQ9, RCAN2, EPB41L2, TALDO1, VAMP4, SH3BGRL3,
CMC2, RHD, INPP5E, TCERG1, SEH1L, S100B, VOPP1, ANO3, VEGFA, SLC17A8, TRIM2, CABIN1, VCY1B, ECHS1, CFH, SRSF11, MRPL18, HNRNPC, CCDC47, CCDC9, BAG3, PPA2, MARCHF6, TANK, ANKRD17,
COX6B1, SPTLC3, NSG2, GDI2, PTOV1, IQGAP1, RANBP3, WDR1, RHOQ, SDC3, SEC11C, SIPA1L1, GHITM, GAR1, PRKCSH, SH3GL3, RPA2, MAEA, SAMM50, TRIM47, MAGI2, CEP19, PRKCI, ZNF28, ATOSB,
RNASEH2C, CNTNAP1, CDH18, MED16, C12orf76, MRPS15, MFF, SKA2, SETDB1, ZMYM3, KANSL1L, IL6ST, B3GLCT, FKBP15, RHOC, SGSM2, FAH, NAE1, RPS19BP1, VPS45, VKORC1, ARHGEF3, PLPPR2, TXNDC11, PPP4R1,
SQLE, LRRC39, CREB3L3, SHANK3, SLC25A14, SQSTM1, NFU1, TMEM184B, ENHO, BTAF1, AARS2, PCM1, RPA3, SYT11, SCN3A, MED13, VPS52, SOD1, ZMAT2, ZSCAN22, NPEPL1, ATP5IF1, CHI3L1, PSME1, TRAK1,
PNPLA6, NCOA7, NDUFAB1, LIPA, TPM4, ITIH5, ADAMTS18, OAS3, ERAP1, MLEC, DIP2C, SART1, GANC, PSMD7, IGSF8, GATAD2B, CDH2, CRIP1, SHKBP1, TMEM230, INPP5F, IFT80, ASIC2, FBXW8, HTR2A,
NEFM, COPZ1, CAND2, DNMBP, PLD2, VPS13C, UBE2A, CD109, DPM3, LMNTD1, SETD7, LRRC7, HMGCR, SEPTIN9, CABP1, HGSNAT, SLC30A8, UBQLN1, MYT1L, PIM2, CIMIP2A, PSMD6, ESPN, ADD3, RIGI,
PRSS23, DDX18, NSMCE4A, RIPOR1, CIAO2A, SENP3, FBXO45, MKKS, INTS3, PATJ, MAP1LC3B, CKAP4, ST14, ATIC, ATP11B, CDC42BPA, FKBP1C, COPS8, RIN2, CD99L2, KCNC1, TRIM44, EMC3, FXR2, PDCL2,
ARL1, HS3ST2, SNX2, SHISA4, COG8, PLEKHA7, TLE4, CLPTM1, NDUFA10, CEBPB, DECR1, ACVR2A, UBE2C, CARMIL2, QKI, LYSMD1, EPB41L1, ARHGAP17, RAB11FIP5, MYO9B, SLC30A1, ARMCX2, TOX, DVL1, NES,
ZC3H14, HDAC7, ERBIN, ARF4, RAB6A, KPNA6, NECAB1, NUDT1, DYNLRB1, DHFR, RPGR, PRKAR2B, FNBP1L, LYL1, RAB27A, MICAL3, YJU2B, GNE, AP1G2, GOLGA4, TFE3, PRKG1, SPTLC1, RRAGA, GRTP1,
DMAC2, CXCL14, EHMT2, KIFBP, CHPT1, AVL9, ILF3, CEP85L, SSBP1, METTL5, MAP4K3, DNAI3, OCSTAMP, PUF60, VDAC3, CCT3, DTNA, GTF3C1, EIF5, UBA52, PDXDC1, SNX17, TUBB, APC, STX19
